Organism: Homo sapiens
Source: Enrichr library ARCHS4 IDG Coexp
Set type: genes whose expression correlates most with the named gene across public RNA-seq samples
Resource: http://amp.pharm.mssm.edu/archs4

Genes (299):
ABL1, ADAM15, AHCY, AK2, AKT1S1, AL589743.1, ALYREF, ANAPC2, ANKRD52, ANP32B, ARFGAP1, ARHGDIA, ATAD3A, ATAD3B, ATXN2L, AXIN1, B4GALT2, BAG6, BOP1, BSG, BTBD2, C1QBP, CAD, CAPN15, CARM1,
CBX2, CCAR2, CCT5, CCT7, CDC20, CDC37, CDC45, CDCA5, CDK16, CDKN2A, CDT1, CHAF1A, CHERP, CHTF18, CIZ1, CLN6, CLUH, CNOT3, CNTROB, CPSF1, CTB-50L17.10, DAZAP1, DCAF15, DDX11, DDX54,
DHFR, DHX30, DHX37, DUS1L, DUS3L, DVL1, DYNC2I2, E2F1, EDC4, EEF1G, EEF2, EIF3B, EIF3C, EIF3G, EIF4G1, EIF4H, EIF5A, EMD, ENTR1, EPHB4, ERF, ESPL1, FANCA, FANCI, FARSA,
FBXL19, FEN1, FKBP4, FOXM1, FUS, GANAB, GATAD2A, GCN1, GTF3C1, GTPBP6, H2AX, HASPIN, HCFC1, HDGF, HGH1, HIRA, HMG20B, HNRNPAB, HNRNPL, HNRNPUL1, HSF1, IFRD2, ILF3, INCENP, INO80E,
INPPL1, INTS1, IPO4, IQGAP3, IRAK1, IRF2BP1, KDM5C, KHSRP, KIF2C, KIFC1, KLHL17, KMT2B, KPNB1, LMNB1, LMNB2, LONP1, LRFN4, LRRC45, LZTS2, MAP2K2, MAZ, MBD3, MCM2, MCM3, MCM4,
MCM5, MCM7, MDC1, MEN1, MKI67, MOGS, MRPL12, MRPL4, MRPS2, MTA1, MTA2, MYBBP1A, MYBL2, MYO19, NACC1, NCAPD2, NCAPG2, NCLN, NDOR1, NELFB, NME2, NME4, NOC2L, NONO, NOP14,
NPM3, NSUN2, NT5DC2, NUP188, NUP205, NUP210, ORC1, PA2G4, PARP1, PES1, PGAM5, PHB2, PHF19, PIEZO1, PKM, PKMYT1, PKN1, PLK1, POLD1, POLD2, POLE, POLRMT, POM121, PPAN, PPM1G,
PPP1R14B, PPP5C, PRELID1, PRKCSH, PRKDC, PRMT1, PRPF19, PRPF8, PRRC2A, PSMD3, PTBP1, PTGES2, PTPA, PWP2, PYCR1, QSOX2, RABL6, RAC3, RAD54L, RANBP1, RANGAP1, RAVER1, RBM42, RCC1, RCC2,
REPIN1, RHOT2, RNF40, RPL12, RPL29, RPL4, RPL7A, RPL8, RPS2, RPS2P5, RRP1B, SAE1, SAPCD2, SART1, SCAF1, SCAP, SCRIB, SENP3, SERBP1, SETD1A, SF3A1, SF3A2, SF3B3, SHMT2, SIGMAR1,
SLC1A5, SLC25A10, SLC2A4RG, SLC4A2, SMARCD1, SMC1A, SMG5, SMPD4, SNAPC4, SND1, SNRNP200, SNRNP70, SNRPA, SNRPB, SPAG5, SPINDOC, SRM, SRRT, SRSF1, SSRP1, STIP1, STRN4, STUB1, SYMPK, SZRD1,
TAOK2, TCF19, TCF3, TCOF1, TELO2, TFDP1, THOP1, TICRR, TIMELESS, TKT, TMEM201, TMEM250, TMEM259, TOMM40, TONSL, TOP3B, TPX2, TRAF7, TRAP1, TRIM28, TRIP6, TRMT1, TRMT2A, TRMT61A, TTLL12,
TUFM, TYMS, U2AF2, UBA1, UBE2M, UBE2S, UPF1, USP5, VARS1, WDR5, WDR62, WRNIP1, XAB2, XPO5, XRCC3, YARS1, YBX1, YDJC, ZBTB12, ZMYND19, ZNF282, ZNF512B, ZNF598, ZNF768

Set: PKN3 IDG kinase ARCHS4 coexpression
